Organism: Homo sapiens
Source: Harmonizome dataset GWAS Catalog SNP-Phenotype Associations
Set type: phenotype
Association: gene-phenotype associations by manual GWAS curation
Measurement: genetic association by data aggregation from genome-wide association and other genetic association studies

Genes (12):
- ANK2 (ankyrin 2)
- DLC1 (DLC1 Rho GTPase activating protein)
- LYRM9 (LYR motif containing 9)
- NOS2 (nitric oxide synthase 2)
- SLC4A4 (solute carrier family 4 member 4)
- LOC100505797
- PTPRT (protein tyrosine phosphatase receptor type T)
- CACNA2D3 (calcium voltage-gated channel auxiliary subunit alpha2delta 3)
- ANGPT1 (angiopoietin 1)
- LINC00426 (long independently transcribed non-coding RNA 426)
- CACNA1C (calcium voltage-gated channel subunit alpha1 C)
- SMYD3 (SET and MYND domain containing 3)

Gene list: Fractional exhaled nitric oxide (childhood)
Link: https://www.ebi.ac.uk/gwas/search?query=Fractional exhaled nitric oxide (childhood)
